Organism: Macaca mulatta
Source: Gene Ontology annotations
Aspect: biological process
Evidence codes: IEA electronic annotation; ISS sequence or structural similarity

Genes annotated directly (1):
- SIRT5 (sirtuin 5): involved in, IEA; ISS

Further genes annotated to more specific terms (18):
CREB1, BMP6, FANCD2OS, AKR1C1, PPTC7, BMP5, CLCN2, REST, BMP2, BGLAP, DKK3, H6PD, GGCX, LOC711440, ADCK2, DGKQ, WNT4, EGR1

GO term: regulation of ketone biosynthetic process
Any process that modulates the frequency, rate or extent of the chemical reactions and pathways resulting in the formation of a ketone, carried out by individual cells.
Identifier: GO:0010566
Parent terms: is a regulation of biosynthetic process; is a regulation of ketone metabolic process; is a regulation of small molecule metabolic process
Regulates: regulates ketone biosynthetic process
Child terms with annotated genes: regulation of ubiquinone biosynthetic process (2); regulation of aldosterone biosynthetic process (7); regulation of cortisol biosynthetic process (7); regulation of progesterone biosynthetic process (2); regulation of testosterone biosynthetic process (7)
